Organism: Drosophila melanogaster
Source: FlyEnrichr library GO Biological Process GeneRIF Predicted zscore
Set type: genes predicted for the term from their co-expression with genes already linked to it

Genes (16):
alpha-PheRS, bab1, Cdk7, Cpsf73, cyc, eIF2gamma, Elp3, Etl1, grk, grp, Mkk4, mrn, PolD1, Prat, Sec15, trsn

Set: oocyte development (GO:0048599)
